Organism: Homo sapiens
Source: GTRD 20.06
Method: at least one ChIP-seq meta-cluster of the factor in the promoter, -1000 to +100 bp from the transcription start site

Bound genes (11):
ACD, AMZ2P1, ARF3, CUEDC2, DR1, ENSG00000223745, PARD6A, PPIA, RAN, SNHG15, ST6GALNAC6

Factor: STN1 (STN1 subunit of CST complex)
